Organism: Homo sapiens
Source: Harmonizome dataset GO Molecular Function Annotations 2015
Set type: molecular function

Genes (22):
ALG1, ALG11, ALG12, ALG1L1P, ALG2, ALG3, ALG8, ALG9, DPM1, DPM2, DPM3, DPY19L1, DPY19L2, DPY19L3, DPY19L4, PIGB, PIGM, PIGV, PIGZ, POMT1, POMT2, SDF2

Gene set: mannosyltransferase activity
Catalysis of the transfer of a mannosyl group to an acceptor molecule, typically another carbohydrate or a lipid. (Gene Ontology, GO_0000030)
Link: http://amigo.geneontology.org/amigo/term/GO:0000030
